# oxidoreductase activity, acting on NAD(P)H, quinone or similar compound as acceptor

Organism: Canis lupus familiaris
Source: Gene Ontology annotations
Aspect: molecular function
Evidence codes: IEA electronic annotation

Catalysis of an oxidation-reduction (redox) reaction in which NADH or NADPH acts as a hydrogen or electron donor and reduces a quinone or a similar acceptor molecule.

Genes annotated directly (1):
- DCXR (dicarbonyl and L-xylulose reductase): enables, IEA

Further genes annotated to more specific terms (27):
CBR4, NDUFS8, NDUFS1, NQO1, TP53I3, ND6, ND3, NDUFS3, NDUFV2, NDUFV1, NDUFS7, VAT1L, NDUFS2, A0A8I3NVJ4, ND1, NDUFB7, ND2, CBR3, NQO2, ND4, NDUFA10, A0A8I3PN41, VAT1, ND4L, ND5,
ADH4, CRYZ

Identifier: GO:0016655
Parent terms: is a oxidoreductase activity, acting on NAD(P)H
Child terms with annotated genes: NAD(P)H dehydrogenase (quinone) activity (5); quinone reductase (NADPH) activity (6); NADH dehydrogenase (ubiquinone) activity (17)
